Organism: Homo sapiens
Source: Harmonizome dataset Pathway Commons Protein-Protein Interactions
Set type: interacting protein
Association: protein-protein associations from low-throughput or high-throughput protein-protein interaction data
Measurement: association by data aggregation

Genes (13):
DYNC1H1, DYNC1I2, DYNC1LI2, EIF2A, EIF3K, EWSR1, LYN, RCN3, RPS24, RPS26, RPS5, RPSA, UBC

Gene list: PRUNE2
prune homolog 2 (Drosophila).  (NCBI Entrez Gene Database, 158471)
Link: http://www.ncbi.nlm.nih.gov/gene/158471
